cis-regulatory region sequence-specific DNA binding (GO:0000987)
Rattus norvegicus, miEAA, GO Annotations indirect mature

microRNAs (20):
rno-let-7a-5p, rno-miR-1-3p, rno-miR-101a-3p, rno-miR-107-3p, rno-miR-135a-5p, rno-miR-146a-5p, rno-miR-146b-5p, rno-miR-181a-5p, rno-miR-18a-5p, rno-miR-30a-5p, rno-miR-30b-5p, rno-miR-30c-5p, rno-miR-31a-5p, rno-miR-34a-5p, rno-miR-363-3p, rno-miR-450a-5p, rno-miR-503-5p, rno-miR-7a-5p, rno-miR-7b, rno-miR-93-5p
